Gene list: hsa-miR-4766-3p
Species: Homo sapiens
Database: Harmonizome dataset TargetScan Predicted Conserved microRNA Targets
Link: http://www.targetscan.org/cgi-bin/targetscan/vert_70/targetscan.cgi?mirg=hsa-miR-4766-3p
Set type: microRNA
Association: target gene-microRNA associations predicted using conserved miRNA seed sequences
Measurement: association by computational motif search

Genes (371):
UNC5A, DERA, CALCR, RASSF6, RNF130, C1orf21, CHM, OSMR, SRRM1, NFIA, CMTM8, APPBP2, ZCCHC3, TCF21, PCDHA9, CENPK, ABCD3, PCDHA12, PCDHA11, PCDHA10, BNIP2, HERC3, PCDHA6, FBXW11, PCDHA8,
PCDHA5, PCDHA2, PCDHA3, PCDHA13, PCDHAC2, PCDHAC1, ZNF536, PCDHA1, PCDHA7, PCDHA4, RBM26, IREB2, MYNN, VPS36, FAM3C, TMEM263, TTC5, CWC27, MSL2, WAC, IL12A, NR4A3, CCDC59, MAFG, VAMP7,
WAPL, YY1, CER1, LRBA, ATP9A, MTMR10, PWWP2A, SLC35F1, MLF1, ACOX1, TRIM59, SH2D4B, SGCB, CPEB2, HTR2A, KAT6B, ALX1, NAA15, TTC28, PHF13, ENAH, LCLAT1, SH2B3, TFEC, IBSP,
ATP2B1, HS6ST3, RB1, RUNX1T1, CRISPLD1, ANKRD52, ELAVL2, NCOA1, ELOVL2, ARHGAP17, MGLL, TMEM117, SETD7, RAP1GAP2, RASAL2, FAF2, SBK1, RAP1A, ANK2, NFAT5, COL19A1, GIMAP8, CELF5, UBE2R2, RMI1,
GRIA2, HNRNPA1, RNF6, PRICKLE1, SKAP2, LIN7C, MAP1B, KCNN2, FGF7, BACH2, SYNCRIP, GPC6, ZMIZ1, ADAT2, EXT1, IRAK3, FRS2, ZNF503, ATP1A2, QSER1, SRD5A3, NCAPG, RNF43, PTGER3, VAPA,
TNKS, CLASP2, UNC5C, HNRNPD, NQO1, SP2, USP6NL, DIAPH2, TMPRSS4, USP34, SFRP5, C17orf75, PARP8, ELOC, HAPLN1, SWAP70, HOOK3, CNOT4, PLXNA1, UBAP1, MYOG, ST8SIA4, SRSF5, HP1BP3, MAP4K4,
DTWD1, ZKSCAN2, CNNM4, CPEB3, PUS10, CLASP1, GNAI3, KTN1, EHF, TRMT2B, MEX3C, JPH3, AFTPH, ANKRD33B, PCGF5, YTHDC1, VGF, CHML, CAMTA1, FBXL2, SMARCAD1, YIPF3, SMAD5, LOC100507462, DNMT3B,
CHST1, TOX3, CTTN, TIMP3, LHX1, DUSP14, NOL4L, CDK2AP2, LAMP1, TMX3, RAC1, NAP1L1, VSNL1, HMGB2, WLS, ZCCHC8, THAP6, PTAR1, SYNM, MIMS1, LURAP1L, ADRA2A, PATZ1, MCM7, C5orf24,
WTAP, TDRD6, USP30, PXDC1, ERLIN2, DIAPH1, TOX, SOS1, WDR72, TRPS1, FAM76A, FLT3, TRERF1, SYNE1, TNRC6B, U2AF2, SNAPC3, RAB39A, CALM1, GAS7, CSNK1D, HIRA, BDP1, PLAG1, IRS1,
IRS2, COG3, ARHGAP39, NOL4, SIAH1, CHODL, ADD3, SEMA3F, ARHGAP5, BCORL1, NPTX1, RORA, ASIC1, STYX, USP46, TET1, LUC7L2, H3-3B, FAT3, EGLN3, MARCHF5, MARCKS, PCDH19, HNRNPA3, ZC3H12D,
PLPPR4, TSN, PDE3B, CBLL1, PRELID3B, ZFAND5, MARCHF3, TSC1, CCSER1, VPS33B, PAPOLG, ELL2, OLFM3, NBR1, TGFB2, PRRT1, ADGRL2, PCLO, ZFHX3, GABRA1, ZC3H6, AP1S2, RSL1D1, YWHAQ, AP3B1,
RILPL1, SUZ12, ELAVL3, CASZ1, HNRNPF, ROBO2, JAM3, PHF8, SMIM21, RUNX2, AGFG1, MBNL3, NDRG2, DIP2C, ALCAM, ZNF628, ESRRG, CTNND2, DGKB, UBE4A, ATP13A3, GPR85, BAHD1, NSD2, TNPO1,
LPP, COG5, FAM117B, RUNX1, MIER1, TUFT1, THRB, SS18L1, KLHL23, PHOSPHO2-KLHL23, SERBP1, TBC1D15, PRR12, RASGRF1, CDC42BPA, STX3, CAPRIN1, KDM7A, RBM12B, NFYB, MEGF9, YTHDF3, GPR88, DLGAP2, LCORL,
VSTM4, ITPKB, NHSL1, RAB11A, PHIP, SOX13, KCNN3, ZFHX4, PAFAH2, USP47, MAP2, UBXN7, MBNL1, MEF2C, NDFIP2, ZNHIT6, TAOK1, DCUN1D5, NEDD4L, ATXN3, BCAP29, PRPF40A, MEGF10, WDR82, ETV1,
PURB, SYT14, PPM1F, CUX1, SF3B3, MAP3K2, PDE7B, CNP, EIF5A2, SV2B, MTMR3, LRATD1, EPM2AIP1, MAP3K13, BCL11B, AAK1, MDM4, LSM8, BRIP1, BCLAF3, PDE11A
